GO0005097 rab gtpase activator activity
Mus musculus, miEAA, miRWalk GO mature

microRNAs (18):
- mmu-let-7b-5p
- mmu-miR-136-5p
- mmu-miR-149-5p
- mmu-miR-17-5p
- mmu-miR-190a-5p
- mmu-miR-19b-3p
- mmu-miR-223-3p
- mmu-miR-24-3p
- mmu-miR-26a-5p
- mmu-miR-301b-3p
- mmu-miR-30e-5p
- mmu-miR-324-3p
- mmu-miR-340-5p
- mmu-miR-34b-5p
- mmu-miR-425-5p
- mmu-miR-541-5p
- mmu-miR-758-3p
- mmu-miR-9-5p
